gga-miR-210b-5p
Gallus gallus, miRDB v6.0

Method: targets predicted by MirTarget, scored from 50 to 100; a score above 80 is most likely real

Predicted targets, score 80 to 90 (1):
BAALC

Predicted targets, score 90 to 100 (1):
- CCNI (cyclin I)
